mesangial proliferative glomerulonephritis
Caenorhabditis elegans, Alliance of Genome Resources disease annotations

Inflammation of the renal glomeruli characterized histologically by proliferation of MESANGIAL CELLS and increase in the MESANGIAL EXTRACELLULAR MATRIX.

Identifier: DOID:4783
Synonyms: mesangioproliferative glomerulonephritis
Parent terms: is a glomerulonephritis
Child terms with annotated genes: Chronic Mesangial Proliferative Glomerulonephritis (11)
Evidence codes: IEA electronic annotation

Associated genes (5):
- egl-15 (Myoblast growth factor receptor egl-15;receptor protein-tyrosine kinase): marker via orthology, IEA based on Fgfr1 (Rno)
- mua-3 (Transmembrane cell adhesion receptor mua-3): marker via orthology, IEA based on Fbn1 (Rno)
- nhr-6 (Nuclear hormone receptor family member nhr-6): marker via orthology, IEA based on Nr4a1 (Rno)
- pat-2 (Integrin alpha pat-2): marker via orthology, IEA based on Itga8 (Rno)
- Y34B4A.4 (Rap guanine nucleotide exchange factor 1;Ras-GEF domain-containing protein): marker via orthology, IEA based on Rapgef1 (Rno)

Further genes annotated to more specific terms (11):
- C36B7.2 (Protein kinase domain-containing protein)
- cbp-1 (Protein cbp-1)
- cki-1 (Cyclin-dependent kinase inhibitor 1)
- cki-2 (Cyclin-dependent kinase inhibitor domain-containing protein)
- daf-4 (Cell surface receptor daf-4;Serine/threonine-protein kinase receptor;receptor protein serine/threonine kinase)
- dgk-2 (DAGKc domain-containing protein;Diacylglycerol kinase)
- ensh-1 (Fibrinogen C-terminal domain-containing protein)
- let-805 (Fibronectin type-III domain-containing protein;SHOCT domain-containing protein)
- ost-1 (Kazal-like domain-containing protein;SPARC)
- sox-4 (Sex-determining region Y protein)
- unc-122 (Olfactomedin-like domain-containing protein)
